increased glutamine level
Mus musculus, Mouse Genome Informatics, Mammalian Phenotype annotations of single-gene genotypes

increase in the amount of glutamine, a non-essential alpha-amino acid synthesized from glutamate and ammonia that may become conditionally essential in hypercatabolic states

Identifier: MP:0030706
Parent terms: is a increased amino acid level; is a abnormal glutamine level
Child terms with annotated genes: hyperglutaminuria (4); increased circulating glutamine level (3)

Genes whose perturbation gives this phenotype (4):
- Dao (D-amino acid oxidase): Dao<G181R>/Dao<G181R> PMID:8100053
- Dclk3 (doublecortin-like kinase 3): Dclk3<tm1.2Geno>/Dclk3<tm1.2Geno> PMID:39908340
- Otc (ornithine transcarbamylase): Otc<spf>/Y PMID:1575747
- Slc38a3 (solute carrier family 38, member 3): Slc38a3<m1Ingm>/Slc38a3<m1Ingm> PMID:26490457

Further genes annotated to more specific terms (6):
- Asl (argininosuccinate lyase)
- Clcn5 (chloride channel, voltage-sensitive 5)
- Gls2 (glutaminase 2 (liver, mitochondrial))
- Slc6a19 (solute carrier family 6 (neurotransmitter transporter), member 19)
- Slc7a9 (solute carrier family 7 (cationic amino acid transporter, y+ system), member 9)
- Whamm (WAS protein homolog associated with actin, golgi membranes and microtubules)
